Organism: Homo sapiens
Source: ChEA3 tissue library, liver
Content: genes co-expressed with the factor in samples of this tissue

Co-expressed genes (300):
ALDOAP1 SERPINB5 AC007318.5 UNC93B2 PSME2P2 CT83 RPS26P54 SULT2B1 RP11-42D20.1 GDPD3 PPIAP2 LSM3P3 FXYD3 ACTG1P24 KRT8P34 PMS2P11 RP11-244N20.7 ITGB7 RP11-270C12.3 RPL21P39 CTD-2027G2.1 RP11-441A11.1 SRIP2 RP11-397E7.2 RPL39P
RP11-328L11.1 PTBP1P HSPA8P8 CH17-262O2.2 RP11-81M19.3 RAB6D AC016716.1 RP11-419M24.5 AC010894.4 RP11-336N8.3 HMGN2P18 CDC42P5 MRGPRX2 KIR2DS2 TFF3 CYP2S1 RP11-587P21.1 RP11-154D3.1 RP11-632K20.8 UNC93B5 TXNP4 LSM3P2 H2AZP3 RP3-418A9.3 HNRNPA1P67
RP11-169K16.8 RANP6 SNRPGP10 SLC6A14 TRGV5P NDUFA5P11 NEFL TMEM256P2 TPMTP1 HPCA TRAJ33 AGR3 RP11-591L14.1 GPI PLAC8 RP11-578F21.10 RP11-62C3.8 TRDJ3 RPS3AP35 CKMT1A LIM2 RP11-367G18.2 AOC1 RP11-618P13.1 RP11-807C20.2
CKS1BP6 ANKRD22 RP11-567G24.1 CDC20P1 UQCRFS1 RPL21P131 CKMT1B HOXC12 GSC RP11-452G18.2 AC079250.1 RPS26P28 RP3-522P13.1 HENMT1 SLC17A7 HNRNPA3P15 AC026271.5 SUPT4H1 NT5CP2 TNFRSF6B VN1R82P CX3CR1 RP11-175P19.2 RP11-364L4.1 AC005838.2
VN2R19P ACTBP1 MTCO2P2 AC243756.1 ZNF321P EIF4A2P1 BRD9P2 UNC93B1 GJB5 PTGER2 CTD-2518G19.1 HCG4P3 MALL AQP12B RP11-274E7.2 RP1-190J20.2 RPUSD1 TMEM54 RPL31P56 AQP12A GRHL3 SPINT2 RP11-771F20.1 CBLC AC090154.1
SLC25A5P1 RP11-486E2.1 GPA33 PDCD2L SLC36A3 RP1-232L24.4 GZMM UBE2SP2 TSEN34 RP11-734J24.1 UQCRFS1P1 CTD-2012J19.2 MSLN S100A6 AC068522.4 MMP28 UBBP2 ARPC2 EFL1P1 GTF2A2 PREP RP11-307P22.1 HSPA8P5 RPL21P18 RP11-345J4.6
MIXL1 DNAAF3 GPX2 WI2-2334D6.1 LGALS4 RPL7AP33 SLC9A2 SACK1E RP11-217O12.1 CH17-12M21.1 PSMC4 GAS2L2 HSPBP1 EGLN3P1 GAPDHP64 DPPA5P4 REEP4 LGALS3BP AL513412.1 UQCRHL PDCD5P2 BCAP31P2 CTB-159G17.3 JAKMIP1 PPP1R1B
EIF4A1P10 KRT2 DPH3P1 GZMH PAFAH1B3 RP11-259P6.3 ZNF524 RP11-183G22.1 ACTBP14 ACTL11P FDFT1 PRKCG MARCKSL1 RP11-57C13.5 RPS15AP1 CLIC3 AC027612.3 RP11-69L16.3 KRT8P13 DAP3P2 KRT19 VDAC1P2 SELENOWP1 RINL NPRL2
CH17-8C20.5 FABP5 CTB-102L5.4 SRI ACTBP9 RPS2P46 RP11-520P18.1 RP11-745A24.1 COX6B1 FUT2 PI3 NKG7 RPL18 OR7E22P USP41P POLR2H SLC61A1 C14orf39 CFL1 HSPA8P1 EMX1 AC098826.4 XRCC6P2 SLC75A1 RHBDL2
RP11-544O24.2 AC005017.2 POF1B SMPD2 SDR16C5 NUDT19 SLC25A51P1 EEF1A1P24 SELENOW CHMP4C FABP5P7 ERN2 RPL3P2 KRT8P35 C4orf50 AC000041.8 TNFRSF4 AL031664.1 CCL4L2 GZMA RP11-234A1.1 PDCD6 PPARG NDUFB4P4 HAVCR2
ZNF488 MTND4P30 RP11-134K13.2 KRT8P20 TRGC1 ACTG1P14 AK6P1 KCNN4 CLDN7 BAX TUBAP1 TRDC COX7CP1 PPP1CA MORF4 RPL23AP49 HSPD1P6 CHCHD2P6 PRR15L LBHD1 GMDS RP11-309L24.4 FCRL6 TMPRSS4 KIR2DP1
HAUS6P1 PSCA OR7E16P KRT8P18 NOSIP NANS GPR25 KRT8P22 LCP1 KRT8P7 VMA22 RP11-529A4.12 KRT8P49 RP1-199J3.5 ZNF575 EEF1A1P8 CD247 ELOCP18 EXOSC3P1 UPK3B SIRT7 RP11-447H19.1 RP11-182I10.2 RP11-402J7.2 KLRG1

Transcription factor: PRDM13 (PR/SET domain 13)
